Organism: Mus musculus
Source: Rat Genome Database disease ontology annotations
Evidence codes: IAGP association of genotype and phenotype; ISO sequence orthology

Genes annotated directly (4):
- Epb41 (erythrocyte membrane protein band 4.1): IAGP from MouseDO; ISO from ClinVar; ISO PMID:17994571
- Slc4a1 (solute carrier family 4 (anion exchanger), member 1): ISO from ClinVar PMID:10403343; ISO from ClinVar PMID:10745622; ISO from CTD PMID:1737855; 1 more
- Spta1 (spectrin alpha, erythrocytic 1): IAGP PMID:11154235
- Sptb (spectrin beta, erythrocytic): ISO from CTD PMID:1975598

Further genes annotated to more specific terms (2):
- Ammecr1 (AMMECR nuclear protein 1)
- Hagh (hydroxyacyl glutathione hydrolase)

Disease: hereditary elliptocytosis
A hematopoietic system disease characterized by oval or elliptical red blood cells, slight or absent hemolysis with little or no anemia; splenomegaly is often present.
Identifier: DOID:2373
Synonyms: congenital elliptocytosis; hereditary elliptocytoses; hereditary ovalocytosis; ovalocytosis
Parent terms: is a congenital hemolytic anemia
Child terms with annotated genes: hereditary pyropoikilocytosis (2); midface hypoplasia, hearing impairment, elliptocytosis, and nephrocalcinosis (1); Glyoxalase II Deficiency (1); Elliptocytosis 2 (1); Elliptocytosis 3 (1); Elliptocytosis 1 (1); Ovalocytosis, Malaysian-Melanesian-Filipino Type (1)
